# regulation of response to drug

Organism: Rattus norvegicus
Source: Gene Ontology annotations
Aspect: biological process
Evidence codes: IMP mutant phenotype; ISO sequence orthology

Any process that modulates the frequency, rate or extent of response to drug.

Genes annotated directly (2):
- C13h1orf115 (similar to human chromosome 1 open reading frame 115): involved in, ISO
- Grm2 (glutamate metabotropic receptor 2): involved in, IMP PMID:28700935; IMP PMID:30283001

Further genes annotated to more specific terms (23):
Pon3, Mir1, Mir873, Mir451a, Mir133b, Pim1, Mir9-3, Mir129-1, Mir1a-1, Mir34b, Mir326, Mir186, Sufu, Mir9-1, Mir130b, Mir3582, Mir9-2, Mir185, Mir129-2, Abcc1, Mir133a1, Ptpn5, Abcb1a

Identifier: GO:2001023
Parent terms: is a regulation of response to stimulus
Regulates: regulates response to xenobiotic stimulus
Child terms with annotated genes: regulation of xenobiotic detoxification by transmembrane export across the plasma membrane (17); negative regulation of response to drug (17); positive regulation of response to drug (3); regulation of cellular response to drug (4)
